# oxidoreductase activity, acting on NAD(P)H, heme protein as acceptor

Organism: Schizosaccharomyces pombe
Source: Gene Ontology annotations
Aspect: molecular function
Evidence codes: ISO sequence orthology

Catalysis of an oxidation-reduction (redox) reaction in which NADH or NADPH acts as a hydrogen or electron donor and reduces a heme protein.

Genes annotated directly (2):
- cbr1 (cytochrome b5 reductase): enables, ISO (has input dph3; part of tRNA wobble uridine modification)
- etp1 (monooxygenase-ferredoxin fusion protein): enables, ISO

Further genes annotated to more specific terms (3):
SPOM_SPAC1F12.10C, ccr1, SPOM_SPCC330.03C

Identifier: GO:0016653
Synonyms: oxidoreductase activity, acting on NADH or NADPH, haem protein as acceptor
Parent terms: is a oxidoreductase activity, acting on NAD(P)H
Child terms with annotated genes: NADPH-hemoprotein reductase activity (1); cytochrome-b5 reductase activity, acting on NAD(P)H (3)
